inositol-1,5-bisdiphosphate-2,3,4,6-tetrakisphosphate 1-diphosphatase activity
Nakaseomyces glabratus CBS 138, Gene Ontology annotations

Catalysis of the reaction: 1,5-bisdiphospho-1D-myo-inositol 2,3,4,6-tetrakisphosphate + H2O = 5-diphospho-1D-myo-inositol 1,2,3,4,6-pentakisphosphate + phosphate + H+.

Identifier: GO:0052846
Synonyms: inositol 1,5-bisdiphosphate 2,3,4,6-tetrakisphosphate 1-diphosphatase activity; inositol 1,5-bispyrophosphate 2,3,4,6-tetrakisphosphate 1-pyrophosphatase activity
Parent terms: is a inositol bisdiphosphate tetrakisphosphate diphosphatase activity
Aspect: molecular function
Evidence codes: IEA electronic annotation

Genes annotated directly (2):
- VIP1 (inositol polyphosphate kinase VIP1): enables, IEA
- CAGL0M06765g: enables, IEA
